# RORC (RAR related orphan receptor C) (part 3 of 5)

Organism: Homo sapiens
Source: GTRD 20.06
Method: at least one ChIP-seq meta-cluster of the factor in the promoter, -1000 to +100 bp from the transcription start site

Bound genes, continued:
CCNL1, ENSG00000230756, ENSG00000229413, FES, DNAAF9, GREM1, CPVL, PGM3, MOB2, ENSG00000251467, LHFPL5, SH3KBP1, ENSG00000281273, AC067930.1, FMO5, B4GALT7, AC005482.1, TOLLIP-DT, MAL2, TNIP2, FAM47E, AC233992.3, SOCS7, LINC02609, RIOX2,
DRC10, SPATS2L, MIR6784, PGM2, SDAD1P1, LPCAT4, RNASEH2C, VPS35, FBXO21, FOXO3B, LINC02282, RNU6-88P, BX927359.1, ENSG00000239227, HIPK1-AS1, ENSG00000250238, ENSG00000254064, SLC25A39P2, ENSG00000258197, CAMSAP1, ARMC6, CHID1, H3-4, RNMT, TPD52,
ATXN8OS, TESC, SEMA6D, EMC3, DHH-AS1, CD164, LOC100287243, GRK5, CIC, SZT2, SUMO3, DEXI, CUX1, ELOVL2, AL445288.1, EEF1A1P23, TMEM61, TINCR, RBM10, ENSG00000254733, ENSG00000233547, AL163974.1, DGKA, PTPRT-DT, SLC66A2,
ENSG00000275589, LMF2, MMS19, SOCS3, COL23A1, RNF187, LOC101928087, GGACT, CANT1, SLC41A3, ENSG00000268643, RASAL2, CDH15, CITED1, LAMB1, MAP2K5, NKD2, MAOB, PPP1R26P2, ALG13, HOXC-AS2, ANKRD54, TXNRD2, AL020997.2, AC034102.6,
MEF2A, SAPCD2P4, ZNF503-AS2, HOXD1, ENSG00000177173, JAKMIP1, ZNF574, RBP4, AMZ2P1, GPR6, RPSAP31, TWSG1-DT, PTPN9, AP006621.1, AC018558.2, PICART1, ENSG00000249141, ASIC1, CCDC162P, SPON2, TNNI2, ENSG00000283023, CACNA2D3, PFKP, CCNY,
ENSG00000263729, GUCY1A1, RPS15P4, TMEM179, ENSG00000234062, AGAP12P, PAWRP1, UNC119B, MIR17HG, SLC1A5, SLC25A24, UNC13D, ENSG00000230142, ENSG00000271888, MCTP1, DMWD, ENSG00000233247, UBXN2B, VSTM2B-DT, PAPOLB, ARHGAP4, ENSG00000225574, RANBP10, OR5M10, LOC122526780,
CCR10, LSM4, DBNDD1, KCNC2, MIR4435-2HG, RECQL5, MSH3, HAPSTR2, NEBL, CYP27B1, S1PR5, AL162274.2, TOR1A, FHL2, TADA2A, TOR1B, GTPBP2, NFE2L1, GSTZ1, ENSG00000227604, MIR760, FAM149B1P1, AC005486.1, RAB27A, SHC2,
SUV39H2, AC009126.1, PLIN4, UNC5C, YPEL1, TMEM11-DT, ENSG00000234336, FMNL3, RASL10B, BLOC1S3, SRSF5, ENSG00000142539, ZC3HAV1, MEI1, RNU6-1028P, NLE1, EPB41L3, TEX10, ENSG00000279700, LRRC37A6P, NUP210, EID3, PIWIL1, LINC01750, AC002310.2,
AL133346.1, GRIN2D, ADAM33, AC079949.2, PTGR3, PHKG1P1, ENSG00000275372, TMSB4X, SMIM17, RBMX2, LINC01757, PHLDA3, INSRR, SRSF7, PRR19, TAL1, CDC20P1, AC002456.1, ARHGEF19, TXLNA, C6orf136, MIR3678, GUSBP2, TSPAN15, PREX2,
EIF4E1B, FRMD6-AS1, LENG8, MOGAT1, CYP1B1, AL592464.2, C18orf63, ZNF75A, SYT3, C1QTNF9B, NPR3, HUS1, MLST8, VPS37C, DIP2A, CD8A, PLEKHO1, ENSG00000206549, ENSG00000227288, ARPP21, MFSD12, ITPR3, CCNJL, SCRT1, SH3BP5,
GOLGA7B, OTP, LINC02774, ENSG00000283269, DYNLL2-DT, NT5DC2, RNF113A, SLC67A1, FCHSD2, RGPD4-DT, LRFN4, PKIA, PDE2A, ENSG00000270558, TCF25, ENSG00000186369, ABAT, AC093459.1, MTCO1P28, IHH, VAMP5, ENSG00000248347, HIC1, ENSG00000223612, ENSG00000234709,
C8orf34, ENSG00000255533, RNU6-826P, ABCA7, ENSG00000164053, ENSG00000245526, ENSG00000276670, ENSG00000258457, NETO2, COMMD3-BMI1, GADD45G, POLD2, KCNQ3, ZBTB37, ENSG00000271707, DUX4L18, CSMD3, LINC00933, KAT14, ENSG00000261423, SLC26A11, NCLN, LINC00942, FLJ33534, IL6R,
TYK2, PEDS1, NRIP1, AGTR1, TMEM266, AC118755.2, LINC03234, MOB4, MIR212, RNU6-1003P, GAL3ST1, GTPBP4, RRN3P1, CRHR1, TMEM221, PRSS21, ENSG00000279936, AP2A1, ENSG00000237584, ENSG00000220734, C1GALT1C1L, AC026471.3, COL18A1, EFNB2, ENSG00000239523,
NIN, LINC02891, ENSG00000226081, ENSG00000258608, TSPYL5, NDUFAF3, AHCYL2, TDRD9, LEMD1, SQLE-DT, AMDHD1, ENSG00000226074, INTS15, SACK1G, ENSG00000253563, ENSG00000258233, FANCD2OS, ADD2, DYNLT5, MACIR, ENSG00000250727, ENSG00000264714, AC254629.1, ENSG00000274086, PRKCB,
GLA, GIPC3, LOC100129422, LPAR3, PLAA, CDKN1C, LOC101927687, ZNF438, PCDHB1-AS1, DLG1, ME3, RABGGTA, ZNF892, DUSP2, UNC93B1, ATF1, FDX2, GNE, C2CD4C, SMIM7, RCE1, ZNRD2, SSU72, LOC124900916, RDX,
RNA5-8SP2, GPR26, FZD10, INPP1, PRKAR2A-AS1, PHF8, SLC25A52, RNU6-832P, AC244517.4, AMN, ENSG00000139323, GPR17, GOLGA8B, AC007292.3, AFAP1L2, LIMK1, ENSG00000278531, NANOS3, EPHA5, FAM169A, ADAM12, ZNF83, DTX3, BHMT2, GNAO1,
HACD4, ENSG00000259003, KRTCAP3, ENSG00000258748, AL117379.1, STX2, ENSG00000232121, KCTD19, RAB23, STX16, HRAS, CCNYL6, REEP5, THBS3-AS1, LINC00943, JTB, RAX, ENSG00000250385, TANGO2, DPH6-DT, CPSF7, PRKCZ, AC132872.1, SSBP3P5, MCM10,
TSC22D1-AS1, CIMAP1D, NTNG2, ENSG00000253379, GLB1L3, AP001893.3, ENSG00000270632, ENSG00000271365, PNPLA5, ENSG00000272384, RNU6-1105P, NUDCD3, CYP2F1, ULK3, TSTD2, ENSG00000230992, FBXO2, CCNJ, GCA, SLCO6A1, ANGPTL4, AC110769.1, ENSG00000279184, CYP2E1, ZNF22-AS1,
SELENOOLP, ENSG00000269458, PFKFB4, SYTL2, RNU6-501P, ENSG00000213790, PPIA, ENSG00000279781, ZNF611, RNU6-8, IRAK1, ENSG00000259353, AC008991.1, TMEM30A-DT, GPR63, ARPIN, PLEK2, ELL, IQCH-AS1, NXN, PTH2, HAR1B, Z94721.1, AMPD2, LOC101928188,
RGS3, USP11, UTS2B, ENSG00000230500, ENSG00000228201, TMEM132B, HSPD1, SNHG19, ZFP30, LINC01551, PYGO2, ATP6AP2, ENSG00000225871, USP29, PLXNA1, ENSG00000227248, OTOP1P1, DOCK6, TMOD2, ENSG00000231916, AL691459.1, TMEM39B, ALG11, COPS9, ABHD6,
CAMKK2, CHRNA6, NTSR1, TRIM56, CD300LF, ZC2HC1C, HES6, AC019103.1, RASIP1, SGSM2, ALS2CL, MTA1, EPB41L5, TERF2, JAZF1, CDC25A, AC079313.2, BRAP, YTHDC1, GABRA5, FBXL2, CLIP4, VAV2, ENSG00000273596, PURA,
RPS4XP16, MYBPC2, ENSG00000267436, MIR5588, ENSG00000280367, TP73, OLFM2, MCM3AP, LOC100286997, DENND2B, HOXD8, PTCHD4, ZFP69B, ENSG00000233850, CFAP100, PHKA1, TNFRSF10A, EOLA2, IL17RB, PLCH2, AL022322.1, ENSG00000232742, ABCG1, MOSPD2, WDR38,
ISCA1, USP20, LOC124903398, OSBPL3, ZDHHC17, ENSG00000260668, FSD1, SRSF2, ENSG00000266885, PCDH7, TICAM1, FEV, RIPOR3, CAPN1-AS1, LOC124907725, FOXN1, ZNF496, ZNF185, ENSG00000234008, SEMA4G, ENSG00000220884, FAM222A, AP005329.3, SHD, KHDC1-AS1,
FKBP8, ZNHIT1, ENSG00000268784, ENSG00000248118, KCNJ2, ENSG00000273800, NAXE, HECA, CTU2, TRABD2B, AC005954.2, MRAP2, HECW2, ACOT7, SRC, MAEL, NOP56, C11orf87, ETV2, PGD, SHLD2, RCAN3, CTTNBP2, IDH1, FGD1,
DNAJC4, OSBP2, FLT4, PPP2R2B, TUBB7P, ENSG00000250106, ECI2, PTRH1, ENSG00000261647, LOC105371083, NOD1, TBCB, KHDC1, SFTA3, SCARB2, CXADR, HOXB7, CACTIN-AS1, KANSL1, LOC124904522, VGLL3, BICD2, ENSG00000266953, KIF23-AS1, ENSG00000230641,
MOB3C, RSPO3, SCN8A, HAPLN4, MPZL1, TMUB1, SLC10A3, SMIM10L1, GRIK3, MAPK1, PLCB4, USP10, ENSG00000264860, ENSG00000215512, CGN, RTN1, H2AZ2, ENSG00000272525, WNK3, MAPK9, AC106872.9, ANAPC5, PACSIN1, UBQLN4, PAG1,
SH3BP2, MEGF11, ENSG00000260302, CIMIP6, CXCL6, HSPB7, GORASP1, GRIK4, NPC1, ENSG00000258273, AP003068.3, PHKG2, PRDM14, MCOLN3, LOC105370645, ADAMTSL3, AC026770.1, SGTB, SLC17A3, MYO7A, GPRIN2, LRRC34, ENSG00000283403, CREM, SSRP1,
KCNK13, SBF1, ADGRB2, IGSF21, PNPLA3, AC079174.1, ABHD14A, HSPB2-C11orf52, LOC375196, RPL7AP77, LOC100419928, LINC01785, NT5C1A, ZBTB20, PVT1, AC026740.1, ARHGAP39, ENSG00000231920, CCDC42, ANKRD18B, ENSG00000224407, URB2, ENSG00000250613, ENSG00000272888, ENSG00000248590,
LRP11, HP1BP3, PTGDR, MIR433, ENSG00000272438, MIR3147, FUNDC2, AL049597.2, DEK, RASGEF1A, TYMS, AC093512.1, LTF, SDK2, NEUROG2-AS1, ITGB2, HTRA3, SIGMAR1, ENSG00000275630, ENSG00000237438, KIRREL3, RNA5SP74, DLGAP1, HSPE1-MOB4, GALT,
ELOVL4, CLDND1, USP24, SEC14L4, SUGT1P1, COLCA1, PARD3, VN1R93P, MOV10L1, ZNF385D, ENPP1, INPP5F, PHF10, MISP3, TIGD1, CDRT15P3, VPS13A, PARM1, MAFK, ENSG00000276958, ENSG00000250344, E2F2, ENSG00000225880, THRB, LONRF3,
ENSG00000235944, DLEU2, YPEL5, ENSG00000231702, ACOT4, ATXN10, DNAJC6, NPY5R, GPT2, ENSG00000230913, CHCT1, LOC283683, SPIN4, ASPH, ENSG00000232098, AL645608.5, KIRREL2, NCK2, ERI3, RASGRP1, LOC100506235, ENSG00000267278, TRBJ2-7, AC126175.2, MIR8077,
AL049780.2, CICP28, SEPTIN5, RSPH6A, NSD1, N4BP2, SLC16A1, MAZ, BBX, MRFAP1L2, TLCD4, ENSG00000196605, YPEL3, NRXN3, SNORD46, MSI1, PHTF1, RAB6A, SPIN2P1, MYLK, PORCN, CHSY1, GALNS, PHF23, IQSEC3P3,
AC007834.1, TIGD3, GABRG3, TMC4, B3GALT4, LINC01465, TOLLIP, SOX21-AS1, SYNJ1, LACTB, ARSD, CRYBG3, PTGES3L-AARSD1, RBFOX1, AC092535.4, CAPG, ENSG00000229836, DALRD3, CRTC1, SLK, ZNF746, E2F7, BAIAP2L1, TC2N, NFE2L2,
AKIRIN1, SLC7A10, SPART-AS1, ENSG00000233243, AC022007.1, KIRREL3-AS3, PLPP2, SMYD4, ENSG00000229358, HTR6, MICALL1, FRMD4A, KEAP1, PAX8-AS1, TDRD15, AC010729.2, TLCD4-RWDD3, ENSG00000270839, ENSG00000271113, ENSG00000272692, ENSG00000225138, ACACB, ARHGAP29-AS1, AMFR, TTC21B,
C17orf114, DLC1, TPM1, ENSG00000250853, TMEM18-DT, TDRD7, NUBP2, ENSG00000255166, TMEM64, MIOS, WDR72, ENSG00000178654, ATP1A3, EARS2, ZNF212, ENSG00000258048, SORCS3, CENPS, LINC01902, GCAWKR, CALM1, GPR27, OGFR, OTOP1, TPTE,
UBE2Q2P1, ENSG00000283224, TLN2, ENSG00000267592, SLC12A4, RAP2C, TREH, KARS1, CTHRC1, NDUFB2, FOSL2, LINC02191, TRPV4, LOC100289206, MAP7-AS1, INSM2, ZNF778-DT, ENTPD5, RN7SKP175, SLC20A1, MCM8-AS1, NPFFR1, KCNAB3, ENSG00000255050, NAV2,
RNASEH2B, RPS2P7, LHX5, ACAN, EBPL, CCDC8, RAB11B-AS1, ENSG00000233537, DNAL4, RPS15P7, DPYSL5, CRISPLD1, RN7SL34P, MIR149, ENSG00000253606, ENSG00000235720, TRUB2, TEDC1, GRHL3, CTCFL, UBE2R2, ZIK1, RPL13, INKA2-AS1, MTCH2,
AC008403.3, PTPA, GUSBP12, USP49, SOX30, ENSG00000232794, DNAH1, TMEM50A, CXADRP3, NAGS, GLT1D1, TACC3, ASPDH, OTULIN-DT, NAGPA-AS1, NUTF2P4, SLC22A16, IKBIP, MIR4453HG, DCLK3, ENSG00000177855, SUGP2, DGAT2-DT, TRAPPC14, CCT7,
SEMA4D, SCAMP1-AS1, ENSG00000228305, TLK1, EMX2OS, ENSG00000260233, MLKL, VWC2, CFAP91, SLC9A5, ENSG00000224677, SPNS2, CLASP2, ENSG00000249650, UBE2D2, ARHGAP27, ENSG00000225302, EPB41L2, CAMK2B, ATP13A2, PABPC1L2A, DLGAP4, GGPS1, ENSG00000279785, MIR425,
ENSG00000279491, ENSG00000251396, ENSG00000236834, TFG, ENSG00000268361, RPS5, LOC105375623, ENSG00000214273, INGX, HORMAD2-AS1, ENSG00000273084, SPMIP5, DIP2C-AS2, PAQR5, PICALM, C3orf18, CACNA1F, RNU12, ABCA5, TMEM171, FAUP3, TRPM4, HDAC5, THAP1, FBP1,
TAF5L, CCDC92B, LAT2, GAPVD1, TMEM168, ZNF467, ERCC3, NEURL4, TMEM255B, PLCG1-AS1, DISP2, ENSG00000262670, SHARPIN, PIWIL2, HBQ1, CPD, SIPA1L3, SVIL-AS1, COL9A3, RNA5SP532, MED22, ROPN1L, CACNB3, DBIL5P, DDHD1-DT,
PEPD, LOC124907890, ENSG00000213645, TCF24, TIGD7, PNRC1-DT, RALGAPA1P1, RNA5SP528, GZMM, AKT2, SNTG2, PIAS3, ENSG00000224430, LOC100420423, ENSG00000204860, PHKG1, CDC14B, ENSG00000224806, TRAF3IP2-AS1, AP1M1, INSC, KCNIP2, SINHCAF, PON2, LMO7-AS1,
DUS4L, FBLN5, VASH1, ENSG00000267570, TMEM151B, TSPAN9, MUC4, SEMA3F, FGF11, DMRTC2, LINC02777, MIR661, LINC00472, AC008555.3, GJD3, ENDOV, PHF2, MRPS18A, MAN1B1-DT, SURF1, MIER3, CNRIP1, ZNRF3, MYRF, LCORL,
ENSG00000272057, FBN3, CHIT1, NFIL3, PCNX1, ECHDC2, FOXR1, PDE8B, KIF7, HOXA7, FAM120C, ENSG00000229068, CHPF2, ENSG00000267905, IGDCC3, RPL22P23, LINC02181, DCUN1D1, PALD1, RMI2, EHD1, YBX1, R3HDM2-DT, PLEKHG5, AC090630.1,
BEGAIN, EBF4, LDLR, KCNA2, ENSG00000280194, ENSG00000214812, STEAP2, NFIX, ZNF251, ENSG00000254333, ING2-DT, RAD9A, RAB40C, MEIS3P2, ENSG00000223725, ENSG00000236312, MEAF6, CLTA, TTYH1, SYCP2L, TPTEP1, KLHL14, C1QBP, AC005759.1, GIMAP6,
ACTR3, SHANK2, CHERP, ENSG00000225814, SLAIN1, CCNA1, SWT1, KTN1-AS1, NELL2, FBXL16, SHOC2, TTC31, ENSG00000212961, TEAD2, ENSG00000268575, ENSG00000282413, AC118555.1, ARID1B, AC109462.3, ENSG00000260688, RASSF3, CLYBL, ENSG00000283332, HOMER2, MPDZ,
FAM181A, DPEP3, ENSG00000223495, BBS2, ENSG00000229508, RN7SL263P, AP4S1, SAMD4B, ATP1B2, IZUMO2, PLEKHA8P1, SEZ6L, EPC2, TMEM260, GNAQ, CNR1, PANX2, CCNI2, HDAC11-AS1, ENSG00000244627, GYG2, ZC3H7A, IGFBPL1, ATP2A3, MTCH1,
KCNMB4, LOC105376060, LOC101927702, TNFRSF8, PPP4R3A, VSIG10, MIDEAS, TMEM165, LINC02693, ECE2, LRP1, LRRC8A, CREG1, ENSG00000248334, ENSG00000243501, SMIM19, SHISAL2B, TCL1B, DUT-AS1, POLR3C, LOC107985020, VAPA, TRIM33, DLG1-AS1, AGPAT5,
RAB7A, RASGRF1, CDKN1B, AL807752.2, ENSG00000260908, CPT1A, AUTS2, CYP39A1, UCP2, ENSG00000230185, CLIP3, ENSG00000186047, EPB41L4A-DT, NRP2, WDR13, LINC02798, ENSG00000228283, SH3PXD2B, ATP1A1, ZMYM3, SNHG26, ATP6V1A, UBALD1, LOC124900637, NOC2L,
GIGYF1, BIRC2, FADS1, PLAC9, AP3M1, LINC02226, CHD6, C17orf67, SYT17, SCARF1, ENSG00000241411, SLC36A4, MIR191, EFHC2, STX3, RNF19A, MYO3B, GPR78, USP6, TMEM200A, JMJD6, ENSG00000276530, ADCYAP1R1, HTR5BP, ENSG00000267336,
LINC00254, AC087386.1, ENSG00000239985, ENSG00000278499, LRP10, SYCE1, AC007656.2, PPM1A, ENSG00000229539, CHGA, TMEM128, ENSG00000224604, ENSG00000245768, RNF38, TUBB8B, DENND5B-AS1, SARS2, RAMP2-AS1, ZBTB14, WDR17, RBMS3, PDCD5, CHRDL2, AC211433.2, AC069285.2,
JADE3, MAP6, MIR34C, SYT7, SUSD4, ENSG00000236519, AC010997.3, PUF60, SMYD2, CHAF1A, POU4F1, ENSG00000226507, HERC6, GJC1, DAAM2-AS1, LHX2, ZNF34, ENSG00000231069, ENSG00000250039, PPP1R13B-DT, HMX1, RABGEF1, FBXW2, FOSB, AP3D1,
MRPL11, PPARA, MAPK10, ZHX1, TBL2, ENSG00000223452, P3H4, LOC124903931, MINDY4, VAMP7, ADAM3A, BCL9, GADL1, BCL2, AP3M2, USP36, ZFAND5, ENSG00000226273, CISH, ADGRB1, DPY19L2, C1orf53, ENSG00000262879, P4HA3-AS1, ENSG00000223920,
APBB2, MGAT4B, PPIL6, ROR1, ELAPOR2, ETV3, RASSF1, EPC1-AS1, ENSG00000258128, FBXO48, ATOSB, USP38, RUSC1, GFUS, DYNLT2, ENSG00000236567, ENSG00000237580, SLC22A31, AC084864.1, RNPEPL1, CYB561D1, ESRRB, TMEM17, SULT6B1, PYCR1,
PPP1CC, ADGRG6, ARL4C, ENSG00000204352, GNG13, SOCS5P3, GGT5, TRAF3, RNF182, ENSG00000283577, SV2B, KMT2A, SLC6A4, GREB1, ENSG00000246560, MARK4, PAX9, GPC5, SALL2, WAC, ZNF566, ENSG00000213082, ENSG00000272436, C5orf47, LTBP4,
NTN5, SLC15A1, MAN2B2, SPINT1, THOC6, HSBP1, LINC02179, ART5, PENK-AS1, SPMAP2, TP53INP1, LIME1, RNA5-8SP5, RNA5SP231, CALU, MIR199A1, GLCCI1, PPM1E, TFE3, MYO18A, COIL, MRTFA, AL591721.1, AC106886.3, MAD2L1BP,
RPS6KA5, IL12A-AS1, ZBTB25, GARS1, CHMP1A, VWA3B, LTBP3, ATP11B, AC092468.1, ENSG00000267110, RNF40, FRMD4B, RNF32-DT, ADAMTS1, C4orf36, FGF12-AS2, LINC00304, NPC2, LINC00550, YBX1P7, FOXM1, CIPC, UBP1, CPTP, DYRK2,
ANKRD6, SLC31A2, AAAS, ENSG00000260932, MIR6853, SPOCK1, ENSG00000205534, BMP2, STX11, GCGR, AL080276.2, ENSG00000229715, SLC6A7, INPP4A, LRRC56, COL24A1, SLC35F4, AL031710.2, EPDR1, LOC101928782, LONRF2P1, FGF19, ENSG00000274547, LHX3, MRLN,
RELL2, TBX15, AL161645.1, RN7SL266P, FAAP20, ENSG00000243538, AC137590.2, MIR375, SBF1P1, ZNF598, CRYAB, CREG2, ZYG11A, FLJ38576, IGHD1-1, GDF10, POLR2L, AL031848.1, ENSG00000255595, RESP18, SHOX2, DFFB, NDRG1, ENSG00000281937, AL591845.1,
SIGLEC15, DGLUCY, GTPBP3, ENSG00000230079, PTPN5, AC147067.1, MAG, CORO7, PDGFD, ZDHHC4, SLC26A5, EML1, SECTM1, MTCL1, MTG2, DONSON, CSNK1D, ADARB1, ENSG00000244932, AC040914.1, BANP, C14orf93, ENSG00000279617, CLDN7, ZSCAN18,
LOC729654, PIK3AP1, MRPL57, ZIC5, NUDT6, FERMT3, MIR1-1, CBLN4, LOC390251, MRPS5, JMJD7-PLA2G4B, SFI1, COL12A1, TCERG1, C7, AP006287.2, EIF4G1, ENSG00000225194, AC004882.2, PKNOX2, HIST2H3PS2, ABCF2P2, IL17B, LOC101927769, AC211476.2,
ENSG00000177822, BEND6, AC004754.1, PHACTR2, RECQL4, ENSG00000228158, RTN4RL2, ENSG00000265136, ZNF668, ELOA2, PRKCQ-AS1, RAB3D, TTC6, PAX7, GRAMD2A, ENSG00000215440, GNMT, MAPKAPK3, TEX38, PHETA1, KLHL35, NPPC, GAS2L1P2, IQANK1, THRA,
PTOV1P1, AP000894.3, FNDC3B, ALCAM, RPL17P27, ENSG00000270610, TNFAIP2, PTPN11, C1GALT1C1, SMIM10L2B, ENSG00000280186, TFAP4, EFNA1, DPP4, ENSG00000256167, ENSG00000224086, SLC4A11, HLA-C, DCAF16, FOS, ABCA1, ENSG00000269139, TSPOAP1, FAM86JP, SYK,
SAMD14, ATP5F1D, LRRC20, ENSG00000267640, LINC01018, TTYH2, ENSG00000260113, WDR53, AGMO, PRSS57, CTBP2, NCAM2, ENSG00000233827, MIR4537, NPAS2, AL035701.1, MARCHF10, RGS20, SF3A1, ENSG00000249486, AL592166.1, GRIN1, SLC35F5, FBXO32, PITX1,
NDUFA3, ALX4, ZNF516-DT, FAR2P2, FBXO27, ENSG00000230337, ENSG00000267559, INCA1, SMARCD2, LARP1BP1, COCH, KIAA1614, ACTL6B, Z97200.1, CEP78, NR2F1-AS1, LINC01739, RELB, AC026471.5, DPF1, VWA5B2, WDR70P1, TAFA5, CHODL, UBE2H,
ADRM1, C21orf91, TBXAS1, PPCS, MAPK8, RALY, PROSER1, AL356652.1, TOP1MT, MSANTD3, YJEFN3, CFAP298-TCP10L, FOCAD, REL-DT, CCDC144CP, CABP1-DT, GGN, SNRPD3, GOPC, PRSS3, SPCS1, FKBP1B, TERLR1, ACRBP, ENSG00000235129,
TMEM37, RCAN2, NSUN6, PRODH2, SOWAHC, C20orf204, ENSG00000186184, ENSG00000229409, LINC00922, TSHZ3, TMEM269, RNU6-417P, FTHL17, PRRX2, MRNIP-DT, AC026471.1, TEKT2, MYL5, ENSG00000231170, SLC39A12-AS1, KCNJ6, AC099786.3, TRIM26BP, AL365330.1, AL118558.4,
MIPOL1, ASTN1, ENSG00000277524, WDR81, AC068987.2, PSMA4, PRPSAP1, ATF7IP2, BRICD5, VAX2, ENSG00000279014, MIR1253, CBL, LOC105370947, ENSG00000145979, CAMK1, SLC6A1, DENND6B, OSBPL10, MCRIP2, ENSG00000270177, MYH9-DT, RBX1, HAND2-AS1, ENSG00000280893,
CACNA2D2, NUDT8, PLEKHN1, ENSG00000234713, CTNND1, IFRD2, SKIL, ENSG00000227438, KCTD9, LRRC3-DT, GPSM2, CACNG8, MAP4K5, ZEB2-AS1, ENSG00000228801, ENSG00000226747, EIF2A, PGAM1, LOC100131425, MTM1, UCP1, DENND2A, ELMO3, CENPS-CORT, RNF2,
SOS2, ITPK1, CLTCL1, CDK2AP1, RPS8, ENSG00000179101, VARS1, ENSG00000279329, ENSG00000250536, XKR8, AP003559.1, ENSG00000260778, MTNR1B, COBL, NCBP1, PDGFA, VASH2, PPP2R3B, NEUROG1, ARHGAP40, RPS29P23, LOC101928525, AATBC, DCAF4, PRKG2,
ENSG00000227468, MIR1-1HG, RPS2P46, ARHGEF2, ZNF479, BORA, MAFB, ENSG00000266929, LOC124907880, MAP1LC3B, CPZ, ENSG00000232946, DPP10-AS1, TTC28, AC011455.1, SACK1B, TMEM203, NAPRT, SLC4A8-AS1, RTL8A, TPSB2, ENSG00000279283, LCOR, AC084809.1, ENSG00000240673,
LIN7B, ADCY3, ENSG00000224167, CIAO3, ENSG00000229590, AGFG1, ENSG00000259609, PRKCZ-AS1, B3GNTL1P2, KLHL24, PTS, GAA, QRICH2, ENSG00000269038, GPX4, WTAP, USP38-DT, DNAJB14, LAMA3, SAXO5, APBB3, SDHA, CDK14, ANKRD46, JAK3,
TMEM9, TMPO, HHAT, MVB12B, ENSG00000233328, HDAC3, GCFC2, ZDHHC21, HACE1, DGKZP1, BCAN, ERN2, RBMXL2, HMOX1, PINK1, DDX17, CYP2S1, RBPMS-AS1, TBX5, HSPA14, KIFC3, AC068025.1, LMTK3, TACC1, ISL1,
MED8, AC015917.2, ENSG00000248925, BOP1, KLHL26, AKAP1, ENSG00000224425, ENSG00000261197, ENSG00000243679, ENSG00000268869, LCN12, AC138466.3, TRIM26, AC009570.1, HORMAD1, AC026336.3, RASEF, ENSG00000250982, TUBB2A, ENSG00000260714, RPS6KA3, MAPK8IP1, ENSG00000258411, CEND1, ZFHX4,
SULT4A1, AC021549.1, TSNAXIP1, KCNC4-DT, PTPN12, DCAF12L2, MRPS2, TNNC2, GJD4-AS1, ENSG00000271099, G3BP1, THSD4, GTF2A1, TBCK, ACAD11, CHMP6, XPO6, APBA3, TXNDC17, ENSG00000214525, RMDN2, KIAA0040, CAPN10, RNU6-664P, ENSG00000253695,
KDSR, WASHC5, FRMD8, LOC124900283, GPR143, CUL9, WIPI2, TEAD4, AGL, NDUFS7, RIMKLB, ENSG00000261691, GSTP1, ST3GAL2, PPFIA3, AL157904.1, ZNF3, ENSG00000224603, ICMT, AC068724.1, ENSG00000276141, MIR100HG, SIRT1, JMJD7, CYTH2,
POPDC3, AC104564.2, DUSP10, PCOLCE, ENSG00000264443, ENSG00000233437, MAPKAPK5-AS1, SMARCC2, PHF6, ENSG00000254367, KRTAP12-1, MED15, ENSG00000237539, MIR517B, WDR88, MFSD6, DHX58, UNC80, CASC2, USF2, ENSG00000232736, PTPRN, LCN6, SPRYD3, GRIN3B,
PUM1, EPB41L4A, FAM120AOS, ENSG00000268660, LINC01586, EGFL6, RGMB-AS1, NRSN2, ENSG00000271370, AZIN1, ZNF581, RASGEF1B, SBNO2, TMPPE, PARL, ENSG00000276859, MN1, GABRE, KIF17, P2RY6, NTF4, ENSG00000223299, CREBZF, ATPAF2, KDELR2,
AHNAK, ZNF639, RAPGEF2, AC027644.3, DENND3-AS1, CASZ1, MANF, LRRC42, IP6K1, PSMC2P2, AURKAIP1, IDNK, KIAA0232, SMPD3, IKZF3, AL353803.4, MIR572, NDUFB10, TEN1-CDK3, MCOLN2, GLUD1, AC013394.1, LINC00668, CST6, ENSG00000203497,
FGF9, LUZP2, PLEKHG3, RCSD1, LRATD1, NEDD1, ZNF521, DPY19L2P4, SS18L2, PRMT2IP, ENSG00000254124, ENSG00000238164, GP1BB, DAB1, RGMA, SLC25A51P2, ENSG00000231294, ZAR1, AL513190.1, ATP6V0A4, ZFP69, ZMYND19, SPTBN4, ZNF385B, SPHK2,
VPS36, CCDC57, RFX3, PPP2R1B, TBC1D9B, ENSG00000229947, ERGIC1, LY6S-AS1, GLP1R, AMD1, RUNX1T1, PCDHGA8, AC010969.1, ROGDI, ENSG00000254483, ENSG00000280188, ENSG00000225008, AC010319.3, TIMM21, DNAJA2-DT, ENSG00000273249, TRIM4, LOC105372430, TMEM204, SLC25A5,
ENSG00000231167, IPO5, QTMAN-AS1, SHH, ENSG00000234085, AC016590.1, EPS8L2, ICA1, UNC79, TMEM79, CBX1, CCND3, ENSG00000276087, THSD7B, RSPH10B2, IGFBP7, ADAMTSL5, FAAP100, CCT6P3, KRTAP10-12, SMARCA4, CNGB1, TRAPPC2L, TNFRSF12A, PTEN,
PSMD2, DUSP6, E2F5, SEMA3C, PHF19, RPSAP3, PROC, LMBR1, CLVS2, ARF3, BPTF, ZNF618, TSPAN5, BLTP3A, ENSG00000244153, IRF5, CNTNAP2, WWP1, PGAM5, TRIM71, DEUP1, SNORD60, RPS19, EMBP1, ANK3,
GET1, DNM2, PTK6, HIP1, CADPS2, COL4A3, C8orf58, ADCY1, LINC01783, SPATA6, OPRL1, ENSG00000279382, MIR600HG, CDR2-DT, NOL4L-DT, DDX11L17, MAP3K10, AHCY, ORC6, NPHP4, PRPF39, CIAO1, AC004771.3, SLC1A7, CRYGEP,
RASD2, TMEM178B, EFNA5, PTGDS, DLD, MORF4L2, AP3S1, BZW1-AS1, FAM110B, MYO9B, BMI1, MIR3127, ENSG00000232789, OAZ1, ENSG00000279611, LINC01818, RAD21-AS1, ENSG00000232185, ENSG00000234383, MIR8076, ENSG00000249330, ESPN, KLHDC9, AL356481.2, UVRAG,
MESTIT1, ENSG00000270876, AL157392.4, CRB2, GRB14, CACNG5, DHX32, ENSG00000226864, PRDX4, GK5, AC009955.3, CTXN1, AC027290.1, ANKRD13B, TIGD2, B3GAT1, AC007342.1, ENSG00000237854, MIDEAS-AS1, ENSG00000275645, PRKD1, RAB18, ENSG00000272172, DIS3L2, PARD6G-AS1,
SEMA4F, TRAF2, SEC31A, TUB, DECR2, MIR6763, UACA, GFRA1, LRP5L, ABHD8, HERC2P2, SCHLAP1, PPP1R35, MARCHF6-DT, PPM1G, ENSG00000279174, ZNF358, C1orf167, ENSG00000228485, FBXL7, ZKSCAN1, ING5, JMJD1C, PDK3, AL512380.2,
AC117394.2, CUL7, DES, GALE, FBXO31, TBR1, ODC1, PFKP-DT, ENSG00000273291, TRAPPC12, ENSG00000255921, BCAM, ENSG00000258469, SSU72-AS1, ENSG00000229931, ENSG00000213434, MRPL36, CXCL3, TMEM114, FJX1, ENSG00000232944, ENSG00000233028, KCNMA1, CSNK2A2, DPH6,
ENSG00000232553, ENSG00000215464, LENG8-AS1, ELOVL2-AS1, CALR, ENSG00000188002, LINC01117, ZC2HC1A, ENSG00000224128, ENSG00000230409, ANO8, EML2, TMEM220, LOC105372705, PRMT1, MBD3, SAMD10, ENSG00000244561, TRIM13, MAP4K3, RP2, AC138904.3, ZFYVE9, CAPN10-DT, TET1,
MYCBP2, UAP1L1, PISD, KCP, NEK6, AL137856.1, ENSG00000267552, PCBD1, KBTBD3, ENSG00000236382, SFTA2, PTPN1, PPARD, RNF103-CHMP3, AMIGO2, HTR7, CCNI, FOXE1, ENSG00000253954, CYP2U1, MAGEC3, EVA1B, PRKAR1B-AS1, PRADC1, GLB1,
MCAM, NSMCE2, VSIR, INPP5D, ENSG00000215477, ELAVL3, ENSG00000259577, CFAP65-AS1, ITFG2-AS1, LOC124902108, PODN, GCK, PRKCQ, RARRES2P9, ENTREP2, AC093152.1, CIDEA, WASHC2FP, ENSG00000260990, MRPS6, RUBCN, OTOP3, ENSG00000255838, SERTAD2, ENSG00000237451,
CMTM2, RNU6-121P, CA11, ABHD15, SPTAN1, SNX17, ENSG00000255992, BLCAP, TBX18, SKP1, METTL8, TMCO6, ELOVL7, ZNF30, ST8SIA2, TUBGCP3, ATE1, TMCO1, HHEX, MIR6752, SLC2A13, HIBCH, PMS2P4, SLC66A1, EXOC5P1,
PRRG4, DNASE1L2, EPHA7, DCXR, ACACA, ADCK1, ENSG00000279986, YAP1, LINC01925, GABRB2, HOXC8, PABIR3, GBA2, MIR3663, SIDT1, AC018766.1, ANP32E, ASH2L, COX5A, AC100791.3, TNPO1, ZNF890P, SELENOO, FAR2, LRRC25,
ENSG00000205361, FSTL1, RUSC2, NUDT1, TDP1, LRPAP1, LRRC7, KRTAP5-AS1, MIR9-1HG, ENSG00000225205, STRN, CHKB-DT, AL020996.1, ENSG00000259603, AC008735.2, FUS, ENSG00000226432, APCDD1L-DT, TSR3, UBE2G2, MCTP2, HEG1, ARHGAP33, LOC105377205, NRN1,
LINC00351, ENSG00000258658, HPCA, CLEC2L, ANKRD45, CHADL, TAOK3, DNTTIP1, CLN8-AS1, IL13, LAMC3, KASH5, ENSG00000261220, ENSG00000250347, PYGB, IMPDH1, RHOQ, LRRC10B, ENSG00000261242, OLFML2A, MAP3K6, HAPSTR1, ZDHHC20, MECP2, SBNO1-AS1,
CDX1, MRPL18, SLC25A1P5, ETS2, NLRP1, TH2LCRR, TSPEAR, CTSZ, TLL2, GPN3, ZPBP2, DNM1, ELF2, LOC105372165, BCOR, ENSG00000280116, LINC03143, EN1, ZNF580, LSM7, PLP2, GSAP, LOC124901220, ENSG00000279905, RBM44,
INKA1, KRT18P56, TNS3, AC005695.2, ENSG00000180867, DRC3, RBBP6, LINC01148, ZNF490, COX7A1, SPRY2, ENSG00000231840, ENSG00000269516, CD200, TUBA8, SPATA18, PLA2G15, ENSG00000226870, SLCO5A1, MBTD1, ENSG00000267426, FNDC3A, BCL7B, ZBTB7B, AC018680.1,
SPACA1, PRICKLE1, ENSG00000225976, SUGP1, PANX1, RHBDL1, AC011445.2, PLEKHA8, KLHL13, ALDH16A1, PTOV1-AS1, ALG2, PRRT2, ZNF534, DCBLD1, ENSG00000279930, ANKRD16, GDA, ZNF800, DLK2, LINC02882, REEP2, AL136309.4, GEN1, ZNF98,
ENSG00000276538, NMRAL1, ESAM, B3GALNT1, RAB6D, SMC1A, ATP5PD, NT5C3B, WBP2, EMX2, TCP1P3, SLC26A6, SUGCT, LOC124904640, UTRN, SUB1, RN7SL703P, ENSG00000259923, GAL3ST3, ZFYVE21, NR2F2-AS1, ENSG00000271309, AC005332.4, PXMP4, FOXO1,
FAM153CP, ENSG00000196295, AC025262.1, IGF2BP2, GUSBP5, ENSG00000244171, TENM3, GATM, ENSG00000228897, NFAM1, SLC26A10P, ANKRD20A18P, VWA8-AS1, BRPF3, ACP7, PDCD2L, AGK-DT, PAOX, FAM3A, OR5BQ1P, KIF4B, NFRKB, RAB8A, ARL2, PEX5L,
BOD1, ZSWIM8, MIR5691, EEF2KMT, NTNG1, UNC13B, ENSG00000253799, ETNK1, PPP1R14C, ITGA4, RNA5SP206, ZNFX1, RPP25L, RILP, CNTNAP5-DT, TMEM219, AC104051.1, DENND4C, CPEB3, FZD4-DT, ENSG00000268049, STARD9, KLHL36, HECW1, MAPK12,
HRH1, HRK, FBRSL1, DCAF13, DDX31, AC021491.1, AC131157.1, FCF1P3, DUSP16, C6orf62, LINC01833, RPS2P48, CLN5, ENSG00000240875, GNB2, SERTAD3, ENSG00000258415, IFFO1, TAFA4, RTN4R, ENSG00000245662, ENSG00000180015, SMARCD1, ENSG00000239969, CBLN1
